# retinitis pigmentosa 50

Organism: Drosophila melanogaster
Source: Alliance of Genome Resources disease annotations
Evidence codes: IEA electronic annotation

A retinitis pigmentosa that has material basis in mutation in the BEST1 gene on chromosome 11q13.

Associated genes (3):
- Best2 (Bestrophin 2): implicated via orthology, IEA based on BEST1 (Hsa)
- Best3 (Bestrophin 3): implicated via orthology, IEA based on BEST1 (Hsa)
- Best1 (Bestrophin 1): implicated via orthology, IEA based on BEST1 (Hsa)

Identifier: DOID:0110396
Synonyms: RP50
Parent terms: is a autosomal recessive disease; is a retinitis pigmentosa
